# ENDOPLASMIC RETICULUM QUALITY CONTROL COMPARTMENT

Organism: Homo sapiens
Source: Enrichr library COMPARTMENTS Curated 2025
Set type: proteins located in a subcellular compartment
Resource: https://compartments.jensenlab.org/Search

Genes (10):
MAN1B1, SEC61B, ASGR2, EDEM3, ERLEC1, RHBDD1, FBXO6, EDEM1, EDEM2, SYVN1
